filopodium tip (GO:0032433)
Mus musculus, miEAA, GO Annotations indirect mature

microRNAs (66):
mmu-miR-10a-5p mmu-miR-10b-5p mmu-miR-1195 mmu-miR-1199-5p mmu-miR-129-1-3p mmu-miR-129-2-3p mmu-miR-129-5p mmu-miR-149-5p mmu-miR-15a-5p mmu-miR-181a-5p mmu-miR-185-5p mmu-miR-1896 mmu-miR-1958 mmu-miR-19b-3p mmu-miR-21a-5p mmu-miR-24-3p mmu-miR-26a-5p mmu-miR-27a-3p mmu-miR-27b-3p mmu-miR-297a-5p mmu-miR-297b-3p mmu-miR-3064-5p mmu-miR-3065-5p mmu-miR-3074-2-3p mmu-miR-3082-5p
mmu-miR-3085-3p mmu-miR-3089-5p mmu-miR-30e-5p mmu-miR-3110-5p mmu-miR-323-3p mmu-miR-339-5p mmu-miR-340-5p mmu-miR-3473a mmu-miR-362-5p mmu-miR-376c-3p mmu-miR-431-5p mmu-miR-450b-5p mmu-miR-452-3p mmu-miR-466a-3p mmu-miR-466d-3p mmu-miR-466e-3p mmu-miR-466l-3p mmu-miR-466n-3p mmu-miR-467f mmu-miR-467g mmu-miR-483-5p mmu-miR-5104 mmu-miR-5125 mmu-miR-540-5p mmu-miR-541-5p
mmu-miR-546 mmu-miR-590-5p mmu-miR-665-3p mmu-miR-669e-5p mmu-miR-669f-3p mmu-miR-669m-3p mmu-miR-673-5p mmu-miR-682 mmu-miR-694 mmu-miR-706 mmu-miR-741-3p mmu-miR-758-3p mmu-miR-7b-5p mmu-miR-804 mmu-miR-882 mmu-miR-9-5p
